Organism: Homo sapiens
Source: ChEA3 tissue library, heart
Content: genes co-expressed with the factor in samples of this tissue

Co-expressed genes (300):
CD2AP, SMARCAD1, RFX3, ZMYM1, LRP6, APAF1, RAD54B, TMTC3, DDX52, WAPL, RPGRIP1L, TAF1B, AASDH, SELENOI, MEX3C, HAUS6, TNPO1, ARL13B, MIB1, ZBTB33, TOPBP1, REST, SUV39H2, TOPORS, GXYLT1,
SOCS4, FANCB, ZBTB24, ZNF678, MIS18BP1, WDR43, ARID4B, TGFBR1, GEN1, BAG4, NUP58, ZDBF2, ETNK1, TAF2, ZNF451, KIAA1586, GSTCD, MAPK8, ZNF681, MAGI3, SENP5, SLX4IP, TCF12, YES1, CEP162,
S100PBP, PRR14L, LIN54, ZNF107, ZNF616, CCDC138, RANBP2, SMC6, WDR35, NUP155, FLVCR1, NUP205, VMA21, WWC2, TTC17, BTBD7, LIN7C, PWWP2A, SLC30A6, GPATCH2, DYNC2H1, POFUT3, UBA6, NDC1, TCF20,
ZRANB3, PRKCI, ARID2, ZNF737, C1GALT1, ZNF623, AHCTF1, ZBTB34, NOC3L, ADAM10, NUP50, SLC5A3, PIK3C3, INTS2, ICE1, PRPF40A, RAPGEF6, PANK3, SMAD5, ALG6, ZNF286A, PDS5B, ICE2, UTP20, ATP11C,
RBM27, MAN1A2, ZNF749, RNGTT, ZNF281, TNKS, PPAT, ZNF627, ZNF518B, C5, ANAPC1, ZGRF1, BRWD3, IREB2, DNA2, SRBD1, SLC35B4, TMEM33, ZNF644, CEP290, ZNF138, SMAD2, SAMD15, UBXN7, ESCO1,
ERI1, TMX1, FMNL2, EXOC5, TTC3, KIAA0753, PALS1, ZNF207, CIP2A, ZSCAN12, BCLAF1, ZNF124, DDX18, PELI2, SRPK1, ZNF792, MTMR2, PRKDC, WNK3, MAN2A1, TP53BP1, ZNF836, ZFYVE9, ZNF92, SRFBP1,
PPP4R3A, PDCL, CRNKL1, RALGPS2, ZNF35, ANGEL2, ABHD17B, SLC71A1, RNF138, RTKN2, BRIP1, ZBTB6, ESCO2, XRCC5, SF3B1, CCDC14, TPR, ATF2, U2SURP, ETAA1, MTMR7, CCDC15, MSH3, JADE3, SACM1L,
RAD51B, WDR19, PDZD8, CENPK, QSER1, OSBPL8, VEZT, RAD18, CCNT2, N4BP2, WDR36, XRN2, JMJD1C, WDR75, RP11-382A20.3, ARL5B, ZSCAN29, CLTC, ZNF85, PTBP3, ZNF730, NIPBL, PHF20, MANEA, TMED8,
ZMYM4, ZNF473, EIF4B, ZUP1, RASA2, TLK2, CCDC77, AGPS, ZNF215, THUMPD1, GMCL1, NCBP1, SPICE1, NUP153, MSH6, SPRED1, ZNF850, LARS1, DCAF17, ZNF551, HELLS, RBBP8, PRPF39, NUFIP2, TLK1,
DCLRE1C, TPP2, BLOC1S5, C4orf46, MTF2, BAZ1B, VPS54, DICER1, RP11-313J2.1, BNIP3P17, ZBTB21, H1-3, EML4, RBM26, PALS2, KLHL9, AKAP10, LIFR, FUBP1, ZNF184, GFPT1, BBS7, XRCC2, GMFB, SETD2,
NUDCD1, HNRNPR, SEPTIN14, RASSF8, TBC1D32, ZNF195, CKAP5, PPM1H, PTPN14, OTUD3, ITGB3BP, PMS1, RLF, TNKS2, AP3B1, BCAT1, FIRRM, ZNF660, ZNF254, ZNF180, SEC24A, ZNF708, ZNF43, CHEK1, ZKSCAN5,
CSNK1G3, IARS1, CWC22, NUP160, ZNF426, DENND11, ZW10, MPHOSPH9, CDK13, ZFP82, SLC30A7, XPO1, ZNF280C, PURG, CHD1L, UHRF2, CMTR2, ZFP62, CTD-2561J22.2, ARFGEF1, NUDT21, STEAP1B, CLHC1, FNBP1L, ARHGAP32

Transcription factor: SKIL (SKI like proto-oncogene)
